Disease: X-linked cone-rod dystrophy 1
Species: Homo sapiens
Database: Rat Genome Database disease ontology annotations
Description: A cone-rod dystrophy that has material basis in mutation in an alternative terminal exon 15 of the RPGR gene on chromosome Xp11.
Identifier: DOID:0111008
Synonyms: COD1; CORDX1; X-linked cone dystrophy 1; X-linked cone-rod dystrophy, type 1
Parent terms: is a cone-rod dystrophy; is a X-linked monogenic disease; is a retinitis pigmentosa
Evidence codes: IAGP association of genotype and phenotype; ISO sequence orthology; ISS sequence or structural similarity

Genes annotated directly (2):
- PBX3 (PBX homeobox 3): IAGP from ClinVar
- RPGR (retinitis pigmentosa GTPase regulator): IAGP from ClinVar; IAGP from OMIM; IAGP from ClinVar PMID:10932196; 8 more
